adenylate cyclase-activating serotonin receptor signaling pathway
Mus musculus, Gene Ontology annotations

An adenylate cyclase-activating G protein-coupled receptor signaling pathway initiated by serotonin binding to its receptor, and ending with the regulation of a downstream cellular process.

Identifier: GO:0007192
Synonyms: serotonin receptor, adenylyl cyclase activating pathway
Parent terms: is a adenylate cyclase-activating G protein-coupled receptor signaling pathway; is a serotonin receptor signaling pathway
Aspect: biological process
Evidence codes: IEA electronic annotation; ISO sequence orthology; ISS sequence or structural similarity

Genes annotated directly (5):
- Adcy6 (adenylate cyclase 6): involved in, ISO
- Gnas (GNAS complex locus): acts upstream of or within, ISO | involved in, ISO
- Htr7 (5-hydroxytryptamine (serotonin) receptor 7): acts upstream of or within, ISO | involved in, ISS; ISO; IEA
- Htr4 (5 hydroxytryptamine (serotonin) receptor 4): acts upstream of or within, ISO | involved in, ISS; IEA; ISO
- Htr6 (5-hydroxytryptamine (serotonin) receptor 6): acts upstream of or within, ISO | involved in, ISS; IEA; ISO
